Erythroid Lineage cell - Thoracic Thymus
Homo sapiens, Enrichr library HuBMAP ASCTplusB augmented 2022

Set type: marker genes of a cell type
Resource: https://hubmapconsortium.github.io/ccf-asct-reporter/

Genes (104):
- HCAR2 (hydroxycarboxylic acid receptor 2)
- SORCS2 (sortilin related VPS10 domain containing receptor 2)
- GASK1B (golgi associated kinase 1B)
- AC006483.5
- WFDC2 (WAP four-disulfide core domain 2)
- CTD-3131K8.1
- MYL12BP3 (MYL12B pseudogene 3)
- KRT17 (keratin 17)
- SPP1 (secreted phosphoprotein 1)
- COL26A1 (collagen type XXVI alpha 1 chain)
- KRT5 (keratin 5)
- OR2V1 (olfactory receptor family 2 subfamily V member 1)
- ECSCR (endothelial cell surface expressed chemotaxis and apoptosis regulator)
- TMEM176B (transmembrane protein 176B)
- CHST8 (carbohydrate sulfotransferase 8)
- RP11-270C12.3
- HBB (hemoglobin subunit beta)
- CAPN6 (calpain 6)
- C1QB (complement C1q B chain)
- PSMB11 (proteasome subunit beta 11)
- AC010492.5
- FGF17 (fibroblast growth factor 17)
- LTF (lactotransferrin)
- FAT2 (FAT atypical cadherin 2)
- IGFBPL1 (insulin like growth factor binding protein like 1)
- MEGF10 (multiple EGF like domains 10)
- RPS6P22 (ribosomal protein S6 pseudogene 22)
- COLEC12 (collectin subfamily member 12)
- AQP9 (aquaporin 9)
- PAK3 (p21 (RAC1) activated kinase 3)
- SLPI (secretory leukocyte peptidase inhibitor)
- EPB42 (erythrocyte membrane protein band 4.2)
- HBA2 (hemoglobin subunit alpha 2)
- CPXM2 (carboxypeptidase X, M14 family member 2)
- NTRK2 (neurotrophic receptor tyrosine kinase 2)
- PWWP3B (PWWP domain containing 3B)
- HBM (hemoglobin subunit mu)
- S100A9 (S100 calcium binding protein A9)
- HBG2 (hemoglobin subunit gamma 2)
- RNASE1 (ribonuclease A family member 1, pancreatic)
- C1QA (complement C1q A chain)
- CFC1 (cryptic, EGF-CFC family member 1)
- HBA1 (hemoglobin subunit alpha 1)
- CDH3 (cadherin 3)
- COX4I2 (cytochrome c oxidase subunit 4I2)
- C1orf210 (chromosome 1 open reading frame 210)
- CD14 (CD14 molecule)
- DMRT2 (doublesex and mab-3 related transcription factor 2)
- MMP9 (matrix metallopeptidase 9)
- SOD3 (superoxide dismutase 3)
- HEYL (hes related family bHLH transcription factor with YRPW motif like)
- FZD8 (frizzled class receptor 8)
- FOXS1 (forkhead box S1)
- CYP26B1 (cytochrome P450 family 26 subfamily B member 1)
- BLVRB (biliverdin reductase B)
- COL25A1 (collagen type XXV alpha 1 chain)
- LCN2 (lipocalin 2)
- CCL19 (C-C motif chemokine ligand 19)
- APLNR (apelin receptor)
- NKAIN4 (sodium/potassium transporting ATPase interacting 4)
- FRMD1 (FERM domain containing 1)
- SERPINA1 (serpin family A member 1)
- HBG1 (hemoglobin subunit gamma 1)
- CDS1 (CDP-diacylglycerol synthase 1)
- PGA3 (pepsinogen A3)
- KANK4 (KN motif and ankyrin repeat domains 4)
- CRISP3 (cysteine rich secretory protein 3)
- KCNE3 (potassium voltage-gated channel subfamily E regulatory subunit 3)
- CLC (Charcot-Leyden crystal galectin)
- S100A8 (S100 calcium binding protein A8)
- RFTN2 (raftlin family member 2)
- FAM178B (family with sequence similarity 178 member B)
- KIRREL2 (kirre like nephrin family adhesion molecule 2)
- HK3 (hexokinase 3)
- EGFL6 (EGF like domain multiple 6)
- NPNT (nephronectin)
- PGAM1P9 (phosphoglycerate mutase 1 pseudogene 9)
- KCNK13 (potassium two pore domain channel subfamily K member 13)
- GPR84 (G protein-coupled receptor 84)
- TP53AIP1 (tumor protein p53 regulated apoptosis inducing protein 1)
- RHAG (Rh associated glycoprotein)
- CNTN4 (contactin 4)
- AC093106.6
- GRM7 (glutamate metabotropic receptor 7)
- LIN28B (lin-28 RNA binding posttranscriptional regulator B)
- CCL21 (C-C motif chemokine ligand 21)
- CCDC3 (coiled-coil domain containing 3)
- AQP1 (aquaporin 1 (Colton blood group))
- S100A14 (S100 calcium binding protein A14)
- C1QC (complement C1q C chain)
- PKP1 (plakophilin 1)
- FREM2 (FRAS1 related extracellular matrix 2)
- C2CD4A (C2 calcium dependent domain containing 4A)
- B3GALT5 (beta-1,3-galactosyltransferase 5)
- CDH7 (cadherin 7)
- FREM1 (FRAS1 related extracellular matrix 1)
- AHSP (alpha hemoglobin stabilizing protein)
- CYP3A4 (cytochrome P450 family 3 subfamily A member 4)
- CLEC3B (C-type lectin domain family 3 member B)
- KRT19P3 (keratin 19 pseudogene 3)
- RAMP3 (receptor activity modifying protein 3)
- SPARCL1 (SPARC like 1)
- AGTR2 (angiotensin II receptor type 2)
- ALAS2 (5'-aminolevulinate synthase 2)
